GO term: N-terminal protein N-methyltransferase activity
Species: Caenorhabditis elegans
Database: Gene Ontology annotations
Description: Catalysis of the transfer of a methyl group from S-adenosyl-L-methionine (AdoMet) to the alpha-amino group of the N-terminal amino or imino acid residue of a protein substrate. For example, yeast Tae1p and mammalian family member METTL11A preferentially modify the N-terminal residue of substrates with the N-terminal sequence X-Pro-Lys, where X can be Pro, Ala, or Ser.
Identifier: GO:0071885
Parent terms: is a protein methyltransferase activity; is a S-adenosylmethionine-dependent methyltransferase activity
Aspect: molecular function
Evidence codes: IBA biological aspect of ancestor; IEA electronic annotation

Genes annotated directly (1):
- homt-1 (Alpha N-terminal protein methyltransferase 1): enables, IEA; IBA
